Organism: Homo sapiens
Source: miEAA, miRTarBase mature

microRNAs (7):
- hsa-miR-1266-3p
- hsa-miR-6740-5p
- hsa-miR-6505-5p
- hsa-miR-8485
- hsa-miR-7152-5p
- hsa-miR-5003-5p
- hsa-miR-3667-3p

microRNA set: BMP5
